PIGL (Homo sapiens): relations recorded in curated interaction databases

PIGL interacts with LPAR2 (BioGRID) [PMID 33961781]; MEIS2 (IntAct/BioGRID) [PMID 26186194, 28514442, 33961781]; PDZK1 (IntAct) [PMID 29144123, 30126976]; RAMP3 (BioGRID) [PMID 33961781].